CTD-3185P2.1
Homo sapiens, miEAA, NPInter mature

microRNAs (24):
- hsa-miR-129-5p
- hsa-miR-372-3p
- hsa-miR-302e
- hsa-miR-103a-2-5p
- hsa-miR-520d-5p
- hsa-miR-3167
- hsa-miR-423-5p
- hsa-miR-130a-3p
- hsa-miR-373-3p
- hsa-miR-106a-3p
- hsa-miR-876-5p
- hsa-miR-520b-3p
- hsa-miR-130b-3p
- hsa-miR-301b-3p
- hsa-miR-301a-3p
- hsa-miR-3666
- hsa-miR-520a-5p
- hsa-miR-302b-3p
- hsa-miR-454-3p
- hsa-miR-520e-3p
- hsa-miR-520c-3p
- hsa-miR-302a-3p
- hsa-miR-4295
- hsa-miR-302d-3p
